# Pediatric onset

Organism: Homo sapiens
Source: Human Phenotype Ontology gene annotations
Further genes annotated only to more specific terms: 2262

Onset of disease manifestations before adulthood, defined here as before the age of 16 years, but excluding neonatal or congenital onset.

Genes with this phenotype in their diseases (2):
- SLC4A11 (solute carrier family 4 member 11): corneal dystrophy-perceptive deafness syndrome (OMIM:217400)
- TMEM53 (transmembrane protein 53): craniotubular dysplasia, Ikegawa type (OMIM:619727, 4/5)

Identifier: HP:0410280
Synonyms: Onset before adulthood; Paediatric onset
Parent terms: is a Onset
Child terms with annotated genes: Infantile onset (1469); Juvenile onset (777); Childhood onset (1024)
